Disease: Acute Erythroleukemia
Species: Homo sapiens
Database: Rat Genome Database disease ontology annotations
Identifier: DOID:9000647
Synonyms: Acute erythroleukemia - M6a subtype; Acute erythroleukemia - M6b subtype; Acute myeloid leukemia FAB-M6
Parent terms: is a erythroleukemia
Evidence codes: EXP inferred from experiment; IEP expression pattern

Genes annotated directly (9):
- DDX41 (DEAD-box helicase 41): EXP from CTD PMID:30926971
- FLT3 (fms related receptor tyrosine kinase 3): EXP from CTD PMID:30926971
- GFI1B (growth factor independent 1B transcriptional repressor): IEP PMID:17156408
- HOXB9 (homeobox B9): EXP from CTD PMID:30926971
- KMT2A (lysine methyltransferase 2A): EXP from CTD PMID:30926971
- NPM1 (nucleophosmin 1): EXP from CTD PMID:30926971
- NUP98 (nucleoporin 98 and 96 precursor): EXP from CTD PMID:30926971
- RB1 (RB transcriptional corepressor 1): EXP from CTD PMID:30926971
- TP53 (tumor protein p53): EXP from CTD PMID:30926971
